# Pulmonary arterial hypertension

Organism: Rattus norvegicus
Source: miEAA, MNDR mature

microRNAs (2):
rno-miR-199a-5p, rno-miR-140-5p
